RNA NAD+-cap (NAD+-forming) hydrolase activity
Xenopus laevis, Gene Ontology annotations

Catalysis of the reaction: a 5'-end NAD+-phospho-ribonucleoside in mRNA + H2O = a 5'-end phospho-ribonucleoside in mRNA + H+ + NAD+.

Identifier: GO:0110152
Synonyms: RNA NAD-cap (NAD-forming) hydrolase activity
Parent terms: is a hydrolase activity, acting on acid anhydrides, in phosphorus-containing anhydrides; is a catalytic activity, acting on RNA
Aspect: molecular function
Evidence codes: IEA electronic annotation; ISS sequence or structural similarity

Genes annotated directly (2):
- dxo.L (decapping exoribonuclease L homeolog): enables, ISS; IEA
- nudt16.L (nudix hydrolase 16 L homeolog): enables, IEA
